Organism: Dictyostelium discoideum
Source: Gene Ontology annotations
Aspect: biological process
Evidence codes: IBA biological aspect of ancestor; IEA electronic annotation

Genes annotated directly (1):
- gpsn2 (synaptic glycoprotein SC2-like protein): involved in, IBA

Genes annotated directly: involved in, IEA (18):
dcd3A, dcd3B, DDB_G0268890, DDB_G0274967, DDB_G0277703, DDB_G0279705, DDB_G0279713, DDB_G0282153, DDB_G0284339, DDB_G0286651, DDB_G0288017, DDB_G0291113, ksrA-1, ksrA-2, sapA, sglA, sptA, sptB

Further genes annotated to more specific terms (27):
- desA (dihydroceramide desaturase)
- DDB_G0289061 (short-chain dehydrogenase/reductase family protein)
- DDB_G0270312 (GNS1/SUR4 family protein)
- DDB_G0271066 (hypothetical protein)
- pspA (cell surface glycoprotein PsA precursor)
- DDB_G0289057 (hypothetical protein)
- DDB_G0268928 (phosphoesterase, PA-phosphatase related-family protein)
- sgmD (hypothetical protein)
- DDB_G0269908 (hypothetical protein)
- dcd2B (neutral/alkaline nonlysosomal ceramidase family protein)
- dcd2A (acid ceramidase)
- DDB_G0289733 (hypothetical protein)
- sgkB (sphingosine kinase)
- sgmB (metallophosphoesterase domain-containing protein)
- DDB_G0272012 (GNS1/SUR4 family protein)
- sre1 (steroid isomerase)
- eloA (GNS1/SUR4 family protein)
- DDB_G0277569 (GNS1/SUR4 family protein)
- sgmA (hypothetical protein)
- DDB_G0289729 (hypothetical protein)
- DDB_G0278113 (hypothetical protein)
- sgmC (metallophosphoesterase domain-containing protein)
- DDB_G0278683 (hypothetical protein)
- sgkC (sphingosine kinase related protein)
- DDB_G0274669 (hypothetical protein)
- crsA (ceramide synthase)
- sgkA (sphingosine kinase)

GO term: sphingolipid metabolic process
The chemical reactions and pathways involving sphingolipids, any of a class of lipids containing the long-chain amine diol sphingosine or a closely related base (a sphingoid).
Identifier: GO:0006665
Synonyms: sphingolipid metabolism
Parent terms: is a lipid metabolic process
Child terms with annotated genes: ceramide metabolic process (13); inositol phosphoceramide metabolic process (1); sphingomyelin metabolic process (4); glycosphingolipid metabolic process (1); sphingolipid biosynthetic process (29); sphingolipid catabolic process (9); sphingoid metabolic process (9)
